# inositol phosphosphingolipid phospholipase activity

Organism: Aspergillus nidulans FGSC A4
Source: Gene Ontology annotations
Aspect: molecular function
Evidence codes: IBA biological aspect of ancestor; IEA electronic annotation

Catalysis of the reaction: inositol phosphosphingolipid + H2O = sphingolipid + phosphorylinositol.

Genes annotated directly (1):
- ANIA_03927 (inositol phosphosphingolipid phospholipase): enables, IBA; IEA

Identifier: GO:0052712
Parent terms: is a sphingophospholipase activity
Child terms with annotated genes: inositol phosphorylceramide phospholipase activity (1)
